negative regulation of calcium ion export across plasma membrane
Rattus norvegicus, Gene Ontology annotations

Any process that stops, prevents or reduces the frequency, rate or extent of calcium ion export across the plasma membrane.

Identifier: GO:1905913
Synonyms: down regulation of calcium ion efflux from cell; down regulation of calcium ion export from cell; down-regulation of calcium ion efflux from cell; down-regulation of calcium ion export from cell; downregulation of calcium ion efflux from cell; downregulation of calcium ion export from cell
Parent terms: is a negative regulation of calcium ion transmembrane transport; is a regulation of calcium ion export across plasma membrane
Regulates: negatively regulates calcium ion export across plasma membrane
Aspect: biological process
Evidence codes: IDA direct assay; IEA electronic annotation; ISO sequence orthology

Genes annotated directly (5):
- Ywhae (tyrosine 3-monooxygenase/tryptophan 5-monooxygenase activation protein, epsilon): involved in, ISO
- Calm2 (calmodulin 2): involved in, IEA; ISO
- Mir1a-1 (microRNA 1a-1): involved in, IDA (occurs in cardiac muscle cell) PMID:22362515
- Calm1 (calmodulin 1): involved in, IEA; ISO
- Calm3 (calmodulin 3): involved in, IEA; ISO
